# GOBP_FATTY_ACYL_COA_CATABOLIC_PROCESS

Organism: Mus musculus
Source: MSigDB 2026.2.Mm, GO biological process

fatty-acyl-CoA catabolic process

Members (8):
Fitm2, Nudt8, Abcd1, Nudt7, Acot2, Acot7, Mmut, Nudt19

Exact source: GO:0036115
